Set: CSK
Species: Homo sapiens
Database: Harmonizome dataset Pathway Commons Protein-Protein Interactions
Description: c-src tyrosine kinase.  (NCBI Entrez Gene Database, 1445)
Link: http://www.ncbi.nlm.nih.gov/gene/1445
Set type: interacting protein
Association: protein-protein associations from low-throughput or high-throughput protein-protein interaction data
Measurement: association by data aggregation

Genes (1050):
AAK1, ABCF1, ABCF3, ABL1, ABL2, ABO, ACIN1, ACOX3, ACTB, ACTG1, ACTL6A, ACTN1, ACTN4, ACTR1A, ACTR2, ACVR1, ACVR1B, ACVR2A, ACVR2B, ADAM28, ADCK1, ADK, ADNP, ADRB2, AFF4,
AFG2A, AFG2B, AGER, AHNAK, AHRR, AKT1, ALDOA, ALPK3, ANAPC1, ANAPC5, ANAPC7, ANLN, ANP32A, ANP32B, ANXA11, ANXA2, ANXA6, ANXA7, AP1B1, AP2A1, AP2A2, AP2B1, AP2M1, AP3B1, AP3D1,
AP3S1, APBB1IP, APEX1, API5, AQR, ARAF, ARAP1, ARCN1, ARF1, ARF4, ARF5, ARFGEF2, ARHGAP12, ARHGAP20, ARHGDIB, ARHGEF1, ARHGEF2, ARHGEF7, ARID1A, ARL2, ARRB1, ARRB2, ASAP1, ASAP2, ATAD3B,
ATF2, ATM, ATP5F1A, ATP5F1B, ATP5F1C, ATP6V1A, ATP6V1B2, ATP6V1C1, ATP6V1E1, ATR, ATRX, AURKA, AURKB, AXIN1, AXL, AZI2, B2M, BABAM1, BAZ1A, BCAS2, BCL7C, BCLAF1, BCR, BLK, BLM,
BMP2K, BMPR1A, BRAF, BRD3, BRD4, BRD8, BRIX1, BTAF1, BTK, BUB1, BUB1B, BUB3, BZW1, BZW2, C11ORF48, C2CD5, CAD, CAMK2A, CAMK2B, CAMK2D, CAMK2G, CAMKK2, CAND1, CAPG, CAPZA1,
CAPZA2, CASP10, CAV1, CBL, CBLB, CCNB1, CCNH, CCNT1, CCT2, CCT3, CCT4, CCT5, CCT6A, CCT7, CCT8, CD247, CD2AP, CD3D, CD3E, CD3G, CD4, CD44, CD46, CD79A, CD79B,
CD81, CD8A, CD8B, CD9, CDC16, CDC23, CDC27, CDC42, CDC42BPB, CDC5L, CDC73, CDH5, CDK1, CDK12, CDK13, CDK2, CDK3, CDK5, CDK7, CDK9, CDKN2AIP, CFL1, CHD1L, CHD3, CHD4,
CHD7, CHD8, CHEK1, CHERP, CHMP2A, CHMP4B, CKAP5, CLDN3, CLK1, CLP1, CLTC, CNN2, CNOT1, COMMD5, COPA, COPB1, COPB2, COPG1, COPG2, COPS3, COPS5, COPS6, COPZ1, COQ8A, CPNE1,
CPNE3, CPSF1, CPSF2, CPSF3, CPSF4, CPSF7, CREBBP, CRK, CSE1L, CSNK1A1, CSNK1A1L, CSNK1D, CSNK1E, CSNK1G1, CSNK1G2, CSNK1G3, CSNK2A1, CSNK2A2, CSNK2B, CSRP1, CSTF3, CTNNA1, CTTN, CUL1, CYFIP1,
DAB2, DAG1, DCK, DCTN1, DCTN2, DCTPP1, DDR1, DDX1, DDX17, DDX19A, DDX19B, DDX21, DDX23, DDX39A, DDX39B, DDX3X, DDX41, DDX42, DDX46, DDX5, DEPDC7, DHX15, DHX8, DHX9, DIAPH1,
DIAPH3, DIDO1, DMAP1, DNAJA1, DNAJA2, DNAJC13, DNM1, DNM1L, DNM2, DNM3, DOCK1, DOCK2, DOCK4, DOCK5, DOK1, DOK2, DOK3, DPF2, DRG1, DSC1, DSP, DYNC1H1, DYNC1LI1, DYNC1LI2, DYRK1A,
EBNA1BP2, EEF1A1, EEFSEC, EFTUD2, EGF, EGFR, EHD1, EHD4, EIF2AK1, EIF2AK4, EIF2S1, EIF2S2, EIF2S3, EIF3E, EIF3G, EIF3H, EIF3I, EIF3J, EIF3L, EIF4A1, EIF4A3, EIF4G2, EIF5B, ELAVL1, ELMO2,
ELP1, EML4, ENAH, ENO1, EPB41L2, EPHA2, EPHA5, EPHA7, EPHB1, EPHB2, EPHB3, EPHB4, EPPK1, EPS15L1, EPS8L2, ERBB2, ERBB3, ERRFI1, ETF1, ETV6, EXOC1, EXOC2, EXOC3, EXOC4, EXOC5,
EXOC7, EXOSC10, EXOSC6, EZR, FANCI, FASN, FAU, FCGR2B, FCSK, FEN1, FER, FERMT1, FES, FGD6, FGFR1, FGR, FHL2, FHOD1, FIP1L1, FLNA, FLNB, FLNC, FNTA, FRK, FRS2,
FRYL, FUBP1, FUS, FYN, FYTTD1, G3BP1, G3BP2, GAB1, GAB2, GAK, GAPDH, GAPVD1, GAREM1, GAREM2, GATAD2A, GATAD2B, GCN1, GEMIN4, GET4, GFPT1, GIT1, GJA1, GNA14, GPA33, GRAMD1A,
GRB2, GSDME, GSK3A, GSK3B, GSN, GSPT1, GTF2I, GTF3C1, GTF3C2, GTF3C3, GTF3C4, GTPBP4, GULP1, HACD3, HBS1L, HCK, HDAC1, HDAC2, HDLBP, HELLS, HGS, HIP1R, HIPK1, HIRA, HLA-A,
HLA-B, HLA-DPA1, HLA-DPB1, HLA-DQA1, HLA-DQA2, HLA-DQB1, HLA-DQB2, HLA-DRA, HLA-DRB1, HLA-DRB3, HLA-DRB4, HLA-DRB5, HLTF, HNF4A, HNRNPA0, HNRNPA1, HNRNPA2B1, HNRNPA3, HNRNPAB, HNRNPC, HNRNPD, HNRNPF, HNRNPH1, HNRNPK, HNRNPM,
HNRNPR, HNRNPU, HRNR, HSP90AA1, HSP90AB1, HSP90B1, HSPA12A, HSPA5, HSPA8, HSPB1, HSPD1, HTATSF1, HUNK, ID3, IFIT5, IFRD1, IGF1R, IGF2BP1, IK, ILF2, ILF3, ILK, INPPL1, INSR, INTS1,
INTS12, INTS13, INTS3, IPO5, IPO7, IPO9, IQGAP1, IQGAP2, IRS1, IRS2, IRS4, ITGA2, ITGA3, ITGA6, ITGB1, ITGB4, JAK1, JAK2, JUN, KDM1A, KHDRBS1, KIF11, KIF21A, KIF27, KIF2C,
KIF4A, KIF5B, KIFBP, KIRREL1, KIT, KLC1, KMT2D, KPNA1, KPNA2, KPNB1, KTI12, LAIR1, LASP1, LCK, LDHA, LDHB, LDLRAP1, LGALS4, LILRB1, LIMK1, LIMK2, LIMS1, LMNA, LRRC40, LRRC47,
LRRC57, LRRFIP1, LRWD1, LSM14A, LUC7L2, LYN, MAD1L1, MAGED2, MAP2K2, MAP2K3, MAP2K7, MAP3K11, MAP3K2, MAP3K3, MAP3K4, MAP4, MAP4K2, MAP4K3, MAP4K5, MAPK1, MAPK10, MAPK14, MAPK15, MAPK3, MAPK6,
MAPK8, MAPK9, MARCKSL1, MARK1, MARK2, MARK3, MARK4, MATR3, MBD3, MCCC2, MDN1, MED4, MELK, METTL13, MLH1, MLKL, MLLT1, MNAT1, MORF4L1, MORF4L2, MRE11, MSH2, MSH6, MSN, MTA2,
MTOR, MVP, MX1, MYCBP, MYH14, MYH9, MYL12A, MYL6, MYL6B, MYO15B, MYO1C, MYO1D, NAA15, NACA, NACC1, NBN, NCAPD2, NCAPG, NCAPH, NCK2, NCKAP1, NCOR1, NCOR2, NDC80, NEK11,
NEK9, NELFB, NELFCD, NFIC, NIBAN2, NIPBL, NISCH, NLK, NOLC1, NONO, NQO2, NR2C2, NR2F2, NR2F6, NRF1, NSF, NSUN5, NTRK1, NUCLEOLIN, NUDC, NUF2, NUP153, NUP155, NUP37, ODR4,
OLA1, ORC2, ORC3, OXSR1, PABPC1, PABPN1, PAG1, PAK1, PAK4, PARD3, PARP4, PARVA, PARVB, PAXIP1, PBRM1, PCBP2, PCF11, PCNA, PDCD1, PDCD10, PDCD6IP, PDE4A, PDHA1, PDK3, PDLIM7,
PDPK1, PECAM1, PELP1, PFKM, PFKP, PHGDH, PHKG2, PICALM, PIK3AP1, PIK3C2A, PIK3C2B, PIK3CA, PIK3CB, PIK3R1, PIK3R2, PIK3R3, PIK3R4, PIP4K2C, PKM, PKMYT1, PKN1, PKN2, PKN3, PKP3, PLAA,
PLCB3, PLCG1, PLD2, PLEC, PLK1, PLK4, PLRG1, PLXNB2, PNN, POGZ, POLD1, POLE, POLR1C, POLR2A, POLR2E, PPL, PPM1B, PPP1CA, PPP1CC, PPP1R9B, PPP2R1A, PPP2R1B, PPP2R2A, PPP5C, PRKAA1,
PRKAB1, PRKAB2, PRKACA, PRKAG1, PRKCA, PRKCB, PRKCD, PRKCG, PRKCQ, PRKD2, PRKDC, PRPF19, PRPF40A, PRPF6, PRPF8, PRRC1, PSMC1, PSMC2, PSMC3, PSMC4, PSMC5, PSMC6, PSMD1, PSMD11, PSMD12,
PSMD13, PSMD2, PSMD3, PSTPIP2, PTBP1, PTGFRN, PTK2, PTK2B, PTK6, PTPN11, PTPN12, PTPN18, PTPN22, PTPRB, PTPRC, PTPRG, PTPRJ, PTPRK, PTPRO, PTPRZ1, PUF60, PUM2, PURA, PWP1, PXN,
RAB11A, RAB15, RAB1A, RAB21, RAB5B, RAB5C, RAB7A, RAB8A, RABL6, RAC1, RAC2, RACGAP1, RACK1, RAD18, RAD21, RAD50, RADIL, RAE1, RALB, RALY, RAN, RANBP2, RANGAP1, RASA1, RBBP5,
RBBP6, RBBP7, RBM10, RBM14, RBM15, RBM17, RBM39, RBM4, RBM45, RBMX, RCC2, RCOR1, RDX, RFC2, RFC3, RFC4, RFC5, RGS16, RHOC, RHOG, RIF1, RIGI, RING1, RIOK1, RIPK2,
RNF2, ROCK2, RPL12, RPL13, RPL19, RPL22, RPL23A, RPL3, RPL31, RPL36, RPL4, RPL7A, RPL8, RPLP0, RPRD1B, RPS14, RPS18, RPS19, RPS25, RPS3, RPS6KA1, RPS6KA2, RPS6KA3, RPS6KA4, RPS6KA6,
RPS6KB2, RTCB, RUVBL1, RUVBL2, SACK1A, SAMHD1, SARNP, SART1, SART3, SCARB2, SCYL2, SDC3, SEC16A, SEC23B, SEC31A, SEC31B, SEH1L, SELENBP1, SEPTIN11, SEPTIN2, SEPTIN7, SEPTIN9, SET, SETD3, SETX,
SF3A1, SF3A3, SF3B1, SF3B2, SF3B3, SF3B4, SFPQ, SGK1, SH2D5, SH3GL2, SH3PXD2A, SH3PXD2B, SHC1, SHOC2, SHROOM3, SIK2, SIK3, SIRPA, SIT1, SLAIN2, SLC25A13, SLC25A5, SLC25A6, SLK, SMARCA2,
SMARCA5, SMARCAD1, SMARCB1, SMARCC1, SMARCC2, SMARCD1, SMARCE1, SMC1A, SMC2, SMC3, SMC4, SMCHD1, SMN2, SNCA, SND1, SNRNP200, SNRNP40, SNRNP70, SNRPB2, SNRPD3, SNUPN, SNW1, SNX1, SNX18, SNX2,
SOS1, SOS2, SPEG, SPINDOC, SPTA1, SPTAN1, SPTBN1, SQSTM1, SRC, SRCIN1, SRP14, SRP19, SRP54, SRP68, SRP72, SRRM1, SRRM2, SRSF1, SRSF11, SRSF2, SRSF3, SRSF5, SRSF6, SRSF7, SSB,
SSRP1, STAG1, STAMBP, STIP1, STK16, STX3, SUGT1, SUPV3L1, SYK, SYMPK, SYNCRIP, SYNJ1, TAB1, TAF12, TAF9, TANK, TAOK1, TAOK3, TARDBP, TBK1, TBKBP1, TBL1XR1, TCP1, TEC, TESK2,
TFRC, TGFB1I1, TGFBR1, THOC1, THOC2, THRAP3, TIAL1, TKFC, TLN1, TLR3, TMEM94, TMPO, TMX1, TNFRSF14, TNIK, TNK1, TNK2, TNPO1, TNRC6B, TNS2, TOX4, TPD52, TPM3, TRA, TRAC,
TRAP1, TRAPPC3, TRB, TRBC1, TRBV12-3, TRIM21, TRIM28, TRIP12, TRIP13, TRUB1, TSG101, TTK, TTN, TTYH2, TUBA1B, TUBA3E, TUBA4A, TUBB, TUBB1, TUBB3, TUBB4B, TUBG1, TUBGCP2, TUBGCP3, TUFM,
TWF1, TYK2, U2AF1, U2AF2, U2SURP, UBA5, UBASH3B, UBC, UBE2M, UBE2N, UBE2O, UBE2Q1, UBL4A, UBQLN1, UBQLN2, UBXN1, UCHL5, ULK3, UNC45A, UPF1, UPF2, USO1, USP39, USP48, USP9X,
USP9Y, VASP, VAV3, VCP, VIM, VPS33B, VPS4B, VRK1, VSNL1, WAPL, WASHC2C, WASHC3, WASHC4, WASL, WDR18, WDR33, WDR44, WDR5, WDR6, WDR77, WEE1, WIPF1, WIPF2, WIPF3, WIZ,
WNK1, XPO1, XPO4, XPO5, XPO6, XPO7, XPOT, XRCC6, XRN2, YBX3, YES1, YTHDC1, YTHDC2, YWHAB, YWHAE, YWHAG, YWHAH, YWHAQ, YWHAZ, YY1, ZAP70, ZNF212, ZNF326, ZNF638, ZWILCH
